PUS7 (Homo sapiens): relations recorded in curated interaction databases

PUS7 interacts with ACOT13 (BioGRID) [PMID 26344197]; ACRBP (BioGRID) [PMID 33961781]; ACTC1 (BioGRID) [PMID 30890647]; ACTN4 (BioGRID) [PMID 26344197]; ACTR3B (BioGRID) [PMID 33961781]; ACTR6 (BioGRID) [PMID 26344197]; AGPAT3 (BioGRID) [PMID 33961781]; AHR (BioGRID) [PMID 33961781]; ANAPC16 (BioGRID) [PMID 33961781]; ANKRD49 (BioGRID) [PMID 33961781]; APEX1 (BioGRID) [PMID 28986522]; APOBEC3C (BioGRID) [PMID 33961781]; ARHGAP44 (BioGRID) [PMID 33961781]; ATP2A3 (BioGRID) [PMID 33961781]; ATP5PB (BioGRID) [PMID 33961781]; ATP6V0A1 (BioGRID) [PMID 33961781]; BBS1 (BioGRID) [PMID 33961781]; BRD4 (BioGRID) [PMID 32416067]; BYSL (BioGRID) [PMID 26344197]; CAB39L (BioGRID) [PMID 33961781]; CBL (BioGRID) [PMID 36470425]; CBX3 (BioGRID) [PMID 34079125]; CCM2 (BioGRID) [PMID 33961781]; CDK7 (IntAct) [PMID 29568061]; CES2 (BioGRID) [PMID 33961781].
PUS7 interacts with CLPB (BioGRID) [PMID 33961781]; CLUAP1 (BioGRID) [PMID 29615496]; CTPS1 (BioGRID) [PMID 26344197]; CXXC4 (IntAct/BioGRID) [PMID 26496610]; DDX3X (BioGRID) [PMID 26344197]; DHX15 (BioGRID) [PMID 26344197]; DHX16 (BioGRID) [PMID 26344197]; DMAP1 (BioGRID) [PMID 33961781]; DNAJB1 (BioGRID) [PMID 33957083]; DNAJC8 (BioGRID) [PMID 33961781]; DOHH (BioGRID) [PMID 26344197]; DOK4 (BioGRID) [PMID 33961781]; DPYSL2 (BioGRID) [PMID 22863883]; DUSP5 (BioGRID) [PMID 28675297]; EFTUD2 (BioGRID) [PMID 28515276]; EIF4G1 (BioGRID) [PMID 26344197]; EIF4G3 (BioGRID) [PMID 26344197]; ELAVL1 (BioGRID) [PMID 19322201]; ENO1 (BioGRID) [PMID 26344197]; ENO2 (BioGRID) [PMID 26344197]; ENO3 (BioGRID) [PMID 26344197]; ENOPH1 (BioGRID) [PMID 26344197]; EP300 (BioGRID) [PMID 33742100]; ERF (BioGRID) [PMID 33961781]; ERRFI1 (BioGRID) [PMID 33961781].
PUS7 interacts with EWSR1 (BioGRID) [PMID 24999758]; FBL (BioGRID) [PMID 26344197]; FGB (IntAct/BioGRID) [PMID 28514442]; FTL (BioGRID) [PMID 33961781]; GAR1 (BioGRID) [PMID 26344197]; GATAD2A (BioGRID) [PMID 33961781]; GBF1 (BioGRID) [PMID 26344197]; GPAT2 (BioGRID) [PMID 33961781]; H2BC10 (BioGRID) [PMID 34079125]; H2BC4 (BioGRID) [PMID 34079125]; H2BC6 (BioGRID) [PMID 34079125]; H2BC7 (BioGRID) [PMID 34079125]; H2BC8 (BioGRID) [PMID 34079125]; H3C1 (IntAct/BioGRID) [PMID 29568061]; H3C10 (IntAct/BioGRID) [PMID 29568061]; H3C11 (IntAct/BioGRID) [PMID 29568061]; H3C12 (IntAct/BioGRID) [PMID 29568061]; H3C2 (IntAct/BioGRID) [PMID 29568061]; H3C3 (IntAct/BioGRID) [PMID 29568061]; H3C4 (IntAct/BioGRID) [PMID 29568061]; H3C6 (IntAct/BioGRID) [PMID 29568061]; H3C7 (IntAct/BioGRID) [PMID 29568061]; H3C8 (IntAct/BioGRID) [PMID 29568061]; HAUS7 (BioGRID) [PMID 33961781]; HSPA4L (BioGRID) [PMID 22863883].
PUS7 interacts with HSPA8 (BioGRID) [PMID 32687490]; HSPH1 (BioGRID) [PMID 22863883]; IDE (BioGRID) [PMID 22863883]; IQGAP3 (BioGRID) [PMID 33961781]; JUNB (BioGRID) [PMID 33961781]; KDM4B (BioGRID) [PMID 33961781]; KIFBP (BioGRID) [PMID 33961781]; LMNA (BioGRID) [PMID 34079125]; LUC7L2 (BioGRID) [PMID 33961781]; MCC (IntAct) [PMID 17353931]; MCM3 (BioGRID) [PMID 26344197]; MCM5 (BioGRID) [PMID 26344197]; MED17 (BioGRID) [PMID 33961781]; MILR1 (BioGRID) [PMID 33961781]; MND1 (BioGRID) [PMID 33961781]; NAA40 (BioGRID) [PMID 33916271]; NMD3 (BioGRID) [PMID 26344197]; NOC3L (BioGRID) [PMID 26344197]; NSUN2 (BioGRID) [PMID 26344197]; NTRK1 (BioGRID) [PMID 25921289]; PEX1 (BioGRID) [PMID 33961781]; PHKA2 (BioGRID) [PMID 33961781]; PIPSL (BioGRID) [PMID 33961781]; POLR2D (BioGRID) [PMID 26344197]; POLR2G (BioGRID) [PMID 26344197].
PUS7 interacts with POLR3K (BioGRID) [PMID 33961781]; PPP4R2 (BioGRID) [PMID 33961781]; PRKCSH (BioGRID) [PMID 33961781]; PRKN (BioGRID) [PMID 35509820]; PTGES2 (BioGRID) [PMID 33961781]; RABGGTA (BioGRID) [PMID 33961781]; RAD17 (BioGRID) [PMID 33961781]; RBM8A (BioGRID) [PMID 26344197]; REG3A (BioGRID) [PMID 33961781]; RHOD (BioGRID) [PMID 33961781]; RICTOR (BioGRID) [PMID 35973513]; RYBP (BioGRID) [PMID 33961781]; S100A6 (BioGRID) [PMID 33961781]; S100B (BioGRID) [PMID 33961781]; S100P (BioGRID) [PMID 33961781]; SF1 (BioGRID) [PMID 34133714]; SIRT1 (BioGRID) [PMID 23382074]; SMAD4 (BioGRID) [PMID 33961781]; SNU13 (BioGRID) [PMID 26344197]; SPRTN (BioGRID) [PMID 33961781]; SSB (BioGRID) [PMID 26344197, 35271311]; STAT3 (BioGRID) [PMID 22863883]; STRN3 (BioGRID) [PMID 33961781]; SUV39H2 (BioGRID) [PMID 33961781]; SYT6 (BioGRID) [PMID 33961781].
PUS7 interacts with TAGAP (BioGRID) [PMID 33961781]; TBC1D9 (BioGRID) [PMID 33961781]; TERF2IP (BioGRID) [PMID 34079125]; THUMPD1 (IntAct/BioGRID) [PMID 26186194, 28514442, 33961781]; TIPARP (BioGRID) [PMID 35439318]; TJP2 (BioGRID) [PMID 26344197]; TMEM51 (BioGRID) [PMID 33961781]; TRIM25 (BioGRID) [PMID 29117863]; TRIM67 (BioGRID) [PMID 36215168]; TYW3 (BioGRID) [PMID 33961781]; UNC45A (BioGRID) [PMID 33961781]; WDR74 (BioGRID) [PMID 22939629]; ZBTB2 (BioGRID) [PMID 33961781]; ZNF174 (BioGRID) [PMID 33961781]; ZNF330 (BioGRID) [PMID 34079125]; ZNF444 (BioGRID) [PMID 33961781]; ZNG1A (BioGRID) [PMID 33961781]; ZRANB1 (BioGRID) [PMID 35944360].